Organism: Homo sapiens
Source: Harmonizome dataset HMDB Metabolites of Enzymes
Set type: metabolite
Association: protein-metabolite associations by manual literature curation
Measurement: association by literature curation

Genes (108):
AGK AKAP13 ARAF ARHGAP29 ARHGAP45 ARHGEF2 ARHGEF28 AWAT1 AWAT2 BRAF CDC42BPA CDC42BPB CDC42BPG CDIPT CDS1 CDS2 CEL CHPT1 CIT DAGLA DAGLB DEF8 DGAT1 DGAT2 DGAT2L6
DGKA DGKB DGKD DGKE DGKG DGKH DGKI DGKK DGKQ GAL3ST1 GMIP KSR1 KSR2 LIPC LIPE LIPF LIPG LPL MOGAT1 MOGAT2 MOGAT3 MYO9B PCYT1A PGS1 PITPNM1
PLCB1 PLCB2 PLCB3 PLCB4 PLCD1 PLCD3 PLCD4 PLCE1 PLCG1 PLCG2 PLCH1 PLCH2 PLCZ1 PLEKHM1 PLEKHM3 PLPP1 PLPP2 PLPP3 PNLIP PNLIPRP1 PNLIPRP2 PNLIPRP3 PNPLA2 PNPLA3 PNPLA4
PRKCA PRKCB PRKCD PRKCE PRKCG PRKCH PRKCI PRKCQ PRKCZ PRKD1 PRKD2 PRKD3 RAF1 RAPGEF2 RASGRP1 RASGRP2 RASGRP4 RASSF1 ROCK1 ROCK2 SGMS1 SGMS2 SLC27A1 STAC3 TNS2
TRPC3 TRPC6 TRPC7 UNC13A UNC13B UNC13C VAV2 VAV3

Gene list: DG(24:1n9/0:0/22:4n6)
Link: http://www.hmdb.ca/metabolites/HMDB56274
